Organism: Homo sapiens
Source: Harmonizome dataset Phosphosite Textmining Biological Term Annotations
Set type: biological term
Association: protein-biological term associations by occurrence of biological term in abstracts of publications describing phosphosite on protein
Measurement: association by text-mining

Genes (496):
AANAT, ABI1, ABL1, ACACA, ACTN1, ADAM17, ADD1, ADD2, ADRB2, AFAP1, AGTR1, AHCYL1, AIP, AKT1, ANKRD28, ANP32B, ANXA7, AP2B1, APAF1, APBB1, APBB2, APP, APPL1, AQP9, AR,
ARAF, ARFIP1, ARHGAP31, ARHGAP35, ARHGDIA, ARHGEF2, ASAP3, ASIC2, ATF1, ATF2, ATM, ATP1A1, ATP2A1, ATP7B, ATXN1, ATXN3, AURKA, BAD, BAIAP2, BCAR1, BDKRB2, BMPR2, BRAF, BSN, BTK,
BUB1B, CABP1, CACNA1B, CACNA1C, CACNB1, CACNG2, CADPS, CAMK1, CAMK2A, CAMK2B, CAMKK2, CARD11, CASQ2, CAV1, CAV2, CBL, CBY1, CCDC88A, CCKBR, CD163L1, CD300LB, CD300LF, CD44, CD6, CDC20,
CDC25C, CDC37, CDC5L, CDC73, CDCA5, CDK1, CDK16, CDK5, CDK5R1, CDK5R2, CDK9, CDX2, CEBPE, CERK, CERT1, CFL1, CHEK1, CHEK2, CHN2, CHRNB1, CHRND, CIITA, CKAP4, CLASP2, COL17A1,
CREB1, CREM, CRK, CRTC2, CRY2, CSNK2B, CTBP1, CTCF, CTNNB1, CTNND1, CTTN, CUL5, CYP17A1, CYP19A1, CYP1A1, DAB1, DCX, DEF6, DGKA, DGKD, DGKG, DGKK, DISC1, DLG1, DLG4,
DLGAP1, DNER, DNM1L, DOK2, DSTN, DUOX1, DUSP5, DUSP9, DYNC1I1, DYRK1A, DYRK2, EEF1A1, EGFR, EIF2AK3, EIF2S1, EIF4EBP1, EIF5, EIF6, ELK1, ELMO1, ENG, EPHB2, ERBB2, ERBB3, ESR1,
ESRRA, ESRRG, EZH2, EZR, FBXW7, FCGR2A, FDX1, FECH, FGFR1, FGFR3, FLCN, FOXL2, FOXO1, G6PC1, GAB1, GABRA4, GABRB3, GADD45GIP1, GAREM1, GATA1, GCSAM, GEM, GGA1, GGA3, GIT1,
GLI1, GLI2, GLP1R, GOLGA3, GRB14, GRIA2, GRIK2, GRIK5, GRIN1, GRK2, GSK3A, GSK3B, GUCY1A1, GUCY1B1, H2AX, H3-3B, H3C1, HBEGF, HDAC4, HDAC5, HDAC7, HDAC9, HDGF, HNF4A, HNRNPK,
HSP90AB1, ICAM1, IFIH1, IKBKB, IL16, INCA1, INCENP, INPPL1, IQGAP2, IRAK1, IRF3, IRF7, IRX2, ITGAL, ITGB2, ITGB4, ITGB5, ITGB7, ITPR1, ITPR2, JAK2, JAM2, JUN, KCNA2, KCND2,
KCNJ1, KCNJ2, KCNK10, KCNK2, KCNN2, KDELR1, KDR, KIT, KSR2, LCK, LCP1, LCP2, LIMK1, LMTK1, LRP1, LRP4, LRRC4C, LRRK2, LTB4R, LYN, MAFA, MAFB, MAGEA11, MAP1B, MAP2,
MAP2K1, MAP2K2, MAP2K3, MAP2K6, MAP3K4, MAP3K5, MAP3K6, MAPK1, MAPK10, MAPK14, MAPK3, MAPK6, MAPK7, MAPK8, MAPK9, MAPKAPK3, MAPKAPK5, MAPRE3, MAPT, MARCKS, MAX, MDM2, MDM4, MEF2C, MELK,
MERTK, MITF, MKLN1, MMP14, MSN, MTOR, MVB12A, MVB12B, MYB, MYC, MYH9, MYL12B, MYL9, NACA, NCAM1, NCKIPSD, NCOA3, NDE1, NDEL1, NF2, NFAT5, NFATC4, NFKBIA, NHERF1, NOS3,
NOX5, NPHS1, NPM1, NR3C1, NR4A1, NR5A1, NRIP1, NRL, NSF, NTRK2, NTSR2, NUDC, NUMB, NUMBL, OAZ2, OCLN, OSBPL9, PA2G4, PAG1, PAK1, PARD3, PBK, PDE4A, PDE4D, PDPK1,
PEA15, PELP1, PER1, PFKFB1, PFKFB3, PGR, PI4KB, PICK1, PIK3AP1, PITPNB, PITPNC1, PLA2G4A, PLCD1, PLCG1, PLCG2, PLCL1, PLD2, PLEK, PLIN1, PLK1, PLK2, PNPLA8, POU1F1, PPARA, PPARG,
PPP1CA, PPP1R12A, PPP1R12B, PPP1R14A, PPP1R16B, PPP2CA, PRC1, PRKAA1, PRKAA2, PRKACA, PRKCD, PRKCE, PRKCZ, PRKD1, PRKD2, PRKD3, PRKG1, PRPF19, PTEN, PTH1R, PTK2, PTPN11, PTPN2, PTPN5, PTTG1,
PTTG1IP, PXN, RAD17, RAF1, RAP1GAP2, RAPGEF1, RARA, RASGRF1, RASGRF2, RASSF1, RB1, RCAN1, RDX, REL, RELA, REM1, REM2, RET, RFC1, RIGI, RND3, RPS6, RPS6KA1, RPS6KA3, RPS6KB1,
RPTOR, RRAD, RRAS, RUNX1, RUNX2, RUNX3, RXRA, SF3B1, SFN, SGK1, SH3GL2, SHC1, SIK1, SIK2, SKAP1, SKI, SLC12A1, SLC12A3, SLC1A1, SLC1A2, SLC29A1, SLC38A3, SLC9A3, SLITRK1, SLK,
SMAD3, SMG9, SNCAIP, SORBS3, SOS1, SP1, SPHK2, SPRY2, SPTBN1, SRC, SREBF1, SREBF2, SRF, SRSF1, SSBP3, SSH1, SSTR2, STAMBP, STAR, STAT1, STAT3, STK17B, STK3, STK38, STK38L,
STK4, STX17, SYK, SYT4, TAB2, TAOK2, TARDBP, TBX2, TGFB1I1, THRB, TIAM1, TIAM2, TNFRSF1A, TNK2, TP53, TP73, TRIM28, TRIO, TRPC3, TRPC7, TSC1, TSC2, TUBGCP6, UGT1A10, UGT1A7,
UGT2B7, UPF1, USF1, USP8, VAMP7, VASP, VDR, VIM, VIPAS39, WAS, WASF1, WASF2, WASL, WWOX, WWTR1, YWHAQ, YWHAZ, ZAP70, ZBTB16, ZC3HC1, ZFP36

Gene set: cercopithecus-aethiops
